# response to copper ion

Organism: Canis lupus familiaris
Source: Gene Ontology annotations
Aspect: biological process
Evidence codes: IEA electronic annotation; ISS sequence or structural similarity

Any process that results in a change in state or activity of a cell or an organism (in terms of movement, secretion, enzyme production, gene expression, etc.) as a result of a copper ion stimulus.

Genes annotated directly (2):
- IL1A (interleukin 1 alpha): involved in, ISS
- ATP7A (ATPase copper transporting alpha): involved in, IEA

Further genes annotated to more specific terms (14):
- A0A8I3MGP6
- A0A8I3NGB2
- A0A8I3NL40
- AQP1 (aquaporin 1)
- AQP2 (aquaporin 2)
- DAXX (death domain associated protein)
- LOC119877135 (metallothionein-2-like)
- MT-III (transcription initiation factor TFIID subunit 4)
- MT1E (metallothionein 1E)
- MT2A (metallothionein 1H)
- MT4 (metallothionein 4)
- PRND (prion like protein doppel)
- PRNP (prion protein)
- SNCA (synuclein alpha)

Identifier: GO:0046688
Synonyms: response to copper
Parent terms: is a response to metal ion
Child terms with annotated genes: cellular response to copper ion (14); stress response to copper ion (8)
